Organism: Xenopus tropicalis
Source: Alliance of Genome Resources disease annotations
Evidence codes: IEA electronic annotation

Associated genes (6):
- reep1 (receptor accessory protein 1): implicated via orthology, IEA based on REEP1 (Hsa), Reep1 (Mmu), ReepA (Dme)
- reep2 (receptor accessory protein 2): implicated via orthology, IEA based on ReepA (Dme)
- reep3 (receptor accessory protein 3): implicated via orthology, IEA based on ReepA (Dme)
- reep4 (receptor accessory protein 4): implicated via orthology, IEA based on ReepA (Dme)
- reep5 (receptor accessory protein 5): implicated via orthology, IEA based on YOP1 (Sce)
- reep6 (receptor accessory protein 6): implicated via orthology, IEA based on YOP1 (Sce)

Disease: hereditary spastic paraplegia 31
A hereditary spastic paraplegia that has material basis in mutation in the REEP1 gene on chromosome 2p11.
Identifier: DOID:0110782
Synonyms: autosomal dominant spastic paraplegia 31; autosomal dominant spastic paraplegia type 31; SPG31
Parent terms: is a autosomal dominant disease; is a hereditary spastic paraplegia
